# Macula densa cell, Kidney

Organism: Homo sapiens
Source: CellMarker 2.0
Tissue: Kidney
Condition: normal

Marker genes (4):
- AVPR1A (arginine vasopressin receptor 1A): review (PMID 34843404)
- ENOX1 (ecto-NOX disulfide-thiol exchanger 1): review (PMID 34843404)
- NOS1 (nitric oxide synthase 1): review (PMID 34843404)
- THSD4 (thrombospondin type 1 domain containing 4): review (PMID 34843404)

Papers: How Many Cell Types Are in the Kidney and What Do They Do. Annual review of physiology 2021 (PMID 34843404)
